Organism: Homo sapiens
Source: TransmiR v3, ChIP-seq

Level 1: binding at a predicted promoter (4):
- hsa-mir-12136
- hsa-mir-3615
- hsa-mir-612
- hsa-mir-8089

Transcription factor: ZNF23 (zinc finger protein 23)
